Organism: Gallus gallus
Source: miEAA, miRBase Seed family mature

microRNAs (2):
gga-miR-6623-3p, gga-miR-1655-5p

microRNA set: CAGCUGG
